# dihydropyrimidinase activity

Organism: Sus scrofa
Source: Gene Ontology annotations
Aspect: molecular function
Evidence codes: IBA biological aspect of ancestor; IEA electronic annotation

Catalysis of the reaction: 5,6-dihydrouracil + H2O = 3-ureidopropionate.

Genes annotated directly (1):
- DPYS (dihydropyrimidinase): enables, IBA; IEA

Shown not to apply (2):
- DPYSL5 (dihydropyrimidinase like 5): enables, IBA
- DPYSL4 (dihydropyrimidinase like 4): enables, IBA

Identifier: GO:0004157
Parent terms: is a hydrolase activity, acting on carbon-nitrogen (but not peptide) bonds, in cyclic amides
